TBX2 (T-box transcription factor 2)
Homo sapiens, ChEA3 tissue library, fibroblast

Content: genes co-expressed with the factor in samples of this tissue

Co-expressed genes (300):
FOXL1, IL4R, RIPOR3, QSOX1, ABCC1, MGAT5, TOR4A, TCF21, GPSM1, ELFN2, DLL4, TRPA1, ABCC4, MCAM, HIPK2, IRS1, LTBP1, SEMA3F, HGF, RELN, NR2F1, LRCH4, PLAT, PLAU, APBA2,
THSD4, PXDN, WFDC1, PTGS1, PITX1, CLIP2, PITPNM2, PDE5A, ETS2, RRBP1, DENND2A, EPHB2, ACAP3, PHC2, ZC3H7B, DRP2, LTBP4, KCNF1, BCAR1, ICAM5, P3H2, RAI1, COL4A5, WFS1, PLEKHO1,
ANXA6, ABLIM3, EYA4, A2M, HS6ST1, HBBP1, KIFC3, TMTC1, CHPF2, FOXF1, NPTX1, MAFK, EMILIN1, PRDM8, NID2, DBN1, LAMB1, OR7E47P, MAPK8IP3, NIBAN2, FIBCD1, G6PD, COL6A3, EPB41L2, RASA3,
NSG1, ADAMTS8, DAPK3, TGM2, NEO1, SFRP1, TMEM158, SLITRK6, PTPRK, PCBP4, CPED1, SCYL1, FAM20C, EPAS1, ZNF469, MYO9B, RAB43, SEC61A1, SHC1, SLC16A3, GPC1, RHBDF1, WLS, NCS1, SLC14A1,
HGS, SMAD3, SH3RF3, LBH, FAM107B, P3H3, COL7A1, AKT1, LZTS2, LDB1, GDI1, SHANK1, GRK5, MAPKAPK2, SMURF1, COTL1, ABHD12, DLG4, ADCY6, PAMR1, PPP6R1, MAP7D1, PPP1R12C, SCN4B, CORO2B,
SLC39A7, FSCN1, ARHGDIA, NLRP1, RANGAP1, SPOCD1, GMIP, NES, SLC4A4, ECE1, BDKRB2, PCDHGB1, LPAR1, ITPRID2, TEAD3, GPR37, PLEKHG2, EFCC1, PPP1R18, EHD1, DKK3, SMTN, TAMALIN, GAK, PPARD,
SGIP1, DNM2, DENND3, SLC4A2, TLE5, GNAI2, TTYH3, PVR, NOMO2, CAPN2, RFTN1, FURIN, SNPH, GPRIN1, GALNT5, PLD3, ARHGEF28, PHLDB1, TSC22D4, LIMD1, SDF4, CDC37, RBMS2, NHERF2, TMEM259,
ZYX, DAB2IP, CD4, PKDCC, TAOK2, TMEM132A, MAP1A, SHB, IGFBP5, HOXB3, SLC39A13, KLHL5, FAT1, ADAMTS7P1, PPM1F, SCARA3, OBSCN, REPIN1, AGAP3, STK39, CSNK1D, ATAD3A, LIMK1, MVP, SMAP2,
MSN, TOX2, FBRS, PLXNA3, FLNC, PFKP, GALNT2, SH3BP1, KLC2, SVIL, CEP170B, SYDE1, PFKFB3, RNF145, IGF2R, SHC3, ST3GAL1, GNA12, RRS1, MYO10, GALNT18, CCDC68, BCL2L2, PLOD3, SEC24C,
ISY1-RAB43, MGLL, FKBP10, FMN1, C15orf62, KIRREL1, ANKRD52, F3, IKBKB, MAP3K5, ADD1, IRAG1, NALF1, COLEC10, BEND3P2, HOMER3, P4HB, CALR, PCDHGB5, ACO1, SERINC2, REXO1, SLC12A4, STAMBPL1, RIC8A,
AP1S1, PHRF1, CCDC50, SCAF1, ACTN1, ERGIC1, ITGA8, TUBGCP2, TFE3, CPNE7, OR51M1, INF2, DDX43P3, PLXNB2, LYPD1, AP2A1, IKBKG, RAB5C, KLHL17, PHLDA1, MDGA1, FLNA, VPS18, INPPL1, SCARF2,
TSPAN4, PTPA, GNB2, MTND4LP30, CLPTM1, SLC25A25, GRK2, ITGA5, ZNF865, CUL7, OR10Q1, TMEM240, PGAP6, CDH24, LRRC59, TMED9, DNAH5, COL4A2, CYGB, ACADVL, SEPTIN8, SH2D5, MMP14, MOGS, ITGB3
